Organism: Sus scrofa
Source: Gene Ontology annotations
Aspect: cellular component
Evidence codes: IEA electronic annotation

Genes annotated directly (1):
- TERF2 (telomeric repeat binding factor 2): part of, IEA

Further genes annotated to more specific terms (9):
- ACD (ACD shelterin complex subunit and telomerase recruitment factor)
- CTC1
- POT1 (protection of telomeres 1)
- STN1 (STN1 subunit of CST complex)
- TEN1 (TEN1 subunit of CST complex)
- TERB1
- TERF1 (telomeric repeat binding factor 1)
- TERF2IP (TERF2 interacting protein)
- TINF2 (TERF1 interacting nuclear factor 2)

GO term: telomere cap complex
A complex of DNA and protein located at the end of a linear chromosome that protects and stabilizes a linear chromosome.
Identifier: GO:0000782
Parent terms: is a protein-DNA complex; part of chromosome, telomeric repeat region
Child terms with annotated genes: nuclear telomere cap complex (10)
